Organism: Xenopus laevis
Source: Alliance of Genome Resources disease annotations
Evidence codes: IEA electronic annotation

Associated genes (9):
- cttn.L (cortactin L homeolog): implicated via orthology, IEA based on CTTN (Hsa)
- cttn.S (cortactin S homeolog): implicated via orthology, IEA based on CTTN (Hsa)
- gstm1.S (glutathione S-transferase mu 1 S homeolog): implicated via orthology, IEA based on GSTM1 (Hsa)
- gstt1.L (glutathione S-transferase theta 1 L homeolog): implicated via orthology, IEA based on GSTT1 (Hsa)
- hmox1.L (heme oxygenase 1 L homeolog): implicated via orthology, IEA based on HMOX1 (Hsa)
- hmox1.S (heme oxygenase 1 S homeolog): implicated via orthology, IEA based on HMOX1 (Hsa)
- nos3.L (nitric oxide synthase 3 L homeolog): implicated via orthology, IEA based on NOS3 (Hsa)
- vegfa.L (vascular endothelial growth factor A L homeolog): implicated via orthology, IEA based on VEGFA (Hsa)
- vegfa.S (vascular endothelial growth factor A S homeolog): implicated via orthology, IEA based on VEGFA (Hsa)

Disease: acute chest syndrome
A lung disease that involves a vasoocclusive crisis of the pulmonary vasculature seen in patients with sickle cell anemia. The crisis is initiated by a lung infection, and the resulting inflammation and loss of oxygen tension leads to sickling of red cells and further vasoocclusion. The disease has symptom fever, has symptom pleuritic chest pain, has symptom tachypnea, has symptom cough, has symptom hypoxemia, has symptom marked leukocytosis, and has symptom diffuse infiltrates on chest radiograph.
Identifier: DOID:1584
Synonyms: acute chest syndrome in sickle cell disease; Acute Chest Syndromes
Parent terms: is a sickle cell anemia; is a syndrome; is a lung disease; is a Respiration Disorders
